Gene set: tgfbetaindependent
Species: Homo sapiens
Database: Harmonizome dataset GeneRIF Biological Term Annotations
Set type: biological term
Association: gene-biological term associations from literature-supported statements describing functions of genes
Measurement: association by literature curation

Genes (7):
SMAD3 SMAD7 NOTCH1 NOX4 CDH1 ENG TP53
